Curated Gene Ontology annotations of one organism
Evidence codes: EXP inferred from experiment

gas vesicle shell (cellular component, GO:0033172)
- gvpA (Gas vesicle protein A): located in, EXP PMID:1527496

Organism: Thiocapsa pendens
